Organism: Homo sapiens
Source: Rat Genome Database disease ontology annotations
Evidence codes: IAGP association of genotype and phenotype

Genes annotated directly (5):
- POMGNT1 (protein O-linked mannose N-acetylglucosaminyltransferase 1 (beta 1,2-)): IAGP from ClinVar PMID:25741868; IAGP from ClinVar PMID:31690835
- GMPPB (GDP-mannose pyrophosphorylase B): IAGP from ClinVar PMID:23768512; IAGP PMID:26310427
- CRPPA (CDP-L-ribitol pyrophosphorylase A): IAGP from ClinVar PMID:25741868
- B3GALNT2 (beta-1,3-N-acetylgalactosaminyltransferase 2): IAGP from ClinVar PMID:23453667
- FKTN (fukutin): IAGP from ClinVar PMID:17559086

Further genes annotated to more specific terms (14):
B4GAT1, CACNB1, DAG1, DPM3, FKRP, LARGE1, LOC126863158, PMS2, POMGNT2, POMK, POMT1, POMT2, RXYLT1, TSPAN1

Disease: muscular dystrophy-dystroglycanopathy
A congenital muscular dystrophy characterized by muscular dystrophy resulting from defective glycosylation of dystroglycan.
Identifier: DOID:0112374
Synonyms: CMD due to dystroglycanopathy; congenital muscular dystrophy due to dystroglycanopathy; MDDG
Parent terms: is a congenital muscular dystrophy
Child terms with annotated genes: autosomal recessive limb-girdle muscular dystrophy type 2P (1); congenital muscular dystrophy-dystroglycanopathy type A (18); muscular dystrophy-dystroglycanopathy type B (9); muscular dystrophy-dystroglycanopathy type C12 (1); muscular dystrophy-dystroglycanopathy type C8 (1)
